positive regulation of glucose metabolic process
Macaca mulatta, Gene Ontology annotations

Any process that increases the rate, frequency or extent of glucose metabolism. Glucose metabolic processes are the chemical reactions and pathways involving glucose, the aldohexose gluco-hexose.

Identifier: GO:0010907
Synonyms: positive regulation of glucose metabolism
Parent terms: is a regulation of glucose metabolic process; is a positive regulation of carbohydrate metabolic process; is a positive regulation of small molecule metabolic process
Regulates: positively regulates glucose metabolic process
Child terms with annotated genes: positive regulation of gluconeogenesis (15); positive regulation of glycogen metabolic process (13)
Aspect: biological process
Evidence codes: IEA electronic annotation

Genes annotated directly: involved in, IEA (5):
- AKT1 (AKT serine/threonine kinase 1)
- AKT2 (AKT serine/threonine kinase 2)
- IRS1 (insulin receptor substrate 1)
- IRS2 (insulin receptor substrate 2)
- SLC45A3 (solute carrier family 45 member 3)

Further genes annotated to more specific terms (24):
ARPP19 CREB1 CRY1 CTDSPL2 DDB1 DYRK2 EPM2AIP1 FOXO1 GCG GCK IGF1 INS INSR NNMT PHKA1 PPARGC1A PPP1CA PRKACA PRKAG1 PRKAG2 PRKAG3 PTH SIRT1 SIRT7
